Organism: Homo sapiens
Source: DSigDB
Evidence: PubChem bioassay activity

Targets (1):
- ESR1 (estrogen receptor 1): Potency 23.7101 uM; Potency 30.6379 uM

Compound: Ethylparaben
